Gene list: Entorhinal area, lateral part, layer 3
Species: Mus musculus
Database: Enrichr library Allen Brain Atlas
Set type: genes expressed above or below the brain average in a brain structure
Resource: http://www.brain-map.org/

Up-regulated or higher (301):
Aacs, Dcc, Adam7, Adcy8, Adgrg2, Ager, Aipl1, Akirin1, Anapc7, Angptl7, Ankrd26, Anks3, Arid4b, Arl11, Arsb, Astl, Atg10, Atp10a, Barx2, Bend7, Birc2, Birc7, Bmal2, Bmp4, Bnip1,
Bnip3l, Btla, C16ORF92, C17ORF58, C1ORF116, C4ORF26, C4ORF33, C9ORF114, CALML5, Casp4, Cbln4, Cbx3, Ccdc148, Ccdc39, Ccl4, Ccl5, Cd300lb, Cd300lf, Cd44, Cdc25b, Cdca2, Cdh2, Cdh20, Cdkn2b, Cebpa,
Cenph, Cfap52, Chek1, Ckap2, Cldn1, Cldn9, Cmbl, Col4a3, Cpped1, Cpsf4, Cpt1c, Crk, Ctdp1, Cyp1a1, CYP4A22, Cyp8b1, Daam2, Dbt, Dcaf11, Dcbld2, Dcn, Dnajb12, Dnajc13, Dr1, Dsc3,
Dsg2, Ebna1bp2, Edar, Eeig1, Efl1, Elavl1, Entr1, Eps8l3, Ercc4, Esrp1, Ets1, Fam120a, Fam120b, Fam124a, Fam149b, Fancg, Fbf1, Fbrs, Fgf2, Fgr, Foxn2, Fsd1l, Ftsj3, Fyb2, G6pc3,
Gabpb2, Gdf5, Gimap4, Glis1, Gmip, Gosr1, Gpr61, Grb7, Grm2, Grpr, Gstm2, Gtf2h4, Gtf3c1, H13, Hand1, Hc, Hic1, Hif1a, Hnrnpul2, Hoxc11, Hs3st3a1, Hs6st3, Hsd3b1, Hsh2d, Htr1a,
Htr4, Il2rg, Irgc, Irx6, Isg15, Itga2b, Jag2, Kat14, KIAA0101, Kif15, Larp1, Letm2, Lhfpl1, Lhx2, Lima1, Lingo2, Llgl2, Lpar3, Lpcat3, Lrfn4, Lrwd1, Luzp2, Lysmd4, Maco1, Macrod2,
Man1b1, Mapk14, Marchf4, Marveld2, Mcm5, Mcm7, Mdc1, Mdfic, Megf8, Hgf, Mindy4, Mkln1, Mmrn2, Msc, Mstn, Myct1, Myo3b, Myo9b, Ncoa2, Nmur2, Nol10, Nppc, Nr4a2, Ntf3, Ntsr1,
Nudt14, Ocrl, Osgin2, Pak2, Pakap, Pard3b, Patz1, Pcdhb14, Pcf11, Pde11a, Pde6d, Pias4, PIH1D3, Pik3ap1, Pim2, Pitpnm3, Pitx2, Pkmyt1, Plin2, Plxdc2, Podnl1, Polq, Polr1h, Ppp1r15b, Ppp4r3b,
Ppp6c, Prdm10, Prlhr, Prpf38a, Prpf39, Ptcra, Ptges3l, Pth2r, Ptpn6, Ptprg, Ptrh2, Ptx3, Pxmp2, Rab43, Rasal3, Rbm14, Rgs3, Rhbdf1, Riok3, Ros1, Rpl3l, Rundc3b, Rxfp1, Rxrb, Samd4b,
Scnn1a, Sec16a, Sema3c, Senp8, Sgk2, Sh3bp1, Siglecg, Six1, Skic3, Slamf1, Slc10a7, Slc17a4, Slc27a5, Slc34a2, Slc35a4, Slc44a2, Slc49a4, Snx5, Sox6, Sp7, Spink5, Spry1, Srms, Srp14, Ssh1,
Strc, Stx11, Tas1r1, Tbc1d19, Tbl1x, Tbx3, TCTE3, Tfdp1, Tfpt, Tgfb3, Thra, Timm8b, Tmc6, Tmem247, Tmem38a, Tnpo3, Togaram2, Topors, Trarg1, Trim56, Trpc5, Trps1, Trpv6, Tspan32, Ttll1,
Tut1, Twist2, Ube2q1, Ubiad1, Ubl4b, Uimc1, Usp10, Usp13, Usp53, Vsig8, Vta1, Washc3, Wwtr1, Xcl1, Xpc, Yme1l1, Ypel1, Zbtb10, Zbtb34, Zbtb40, Zbtb7b, Zc3h12a, Zc3h14, Zfp593, ZNF449,
ZNF648

Down-regulated or lower (300):
Cacna1c, Gpr65, Aldh9a1, Acsm5, Myo1d, Gpx1, Spata3, Klhl8, Pnma3, Nova1, Foxi3, Cenpo, Cpsf1, Adamts10, Klk6, Marchf3, Ahr, Ebf3, Cmtm8, Arrdc5, Clec5a, Golph3l, Plekhg6, Zfp687, Zfp579,
Zic3, Ahcy, REG1B, Psmg2, Pop7, Ddc, Mobp, Pex3, Or4e2, C17ORF99, R3hdml, Cfh, Rab11a, Vwce, Pcdh11x, Recql5, Usp42, Plp2, Or1b1, Ptbp2, Ninj2, Tmbim1, Golgb1, LOC100129924, Msi1,
Ier3ip1, Tead1, Trim50, Dcp1b, Serpind1, Or1j1, Pon3, Lrrc20, Drd2, Rab8a, Lgals3bp, Sfr1, Fam169a, Rhoc, Pcdhb2, Haus1, Ctdsp2, C3ORF20, Ripk2, Scrn2, Csrp2, Cd209b, Itga2, Tspan7, Bpnt2,
Musk, Frs3, Mia2, Hadhb, Il36b, Enpp4, Dync1h1, Ptx4, Fxyd4, Esco2, Dynlt2b, Dgka, Amtn, Ap2a1, Krcc1, Dcstamp, Cabyr, Plekha8, Adamts5, C14ORF119, Lonp2, Rab31, Fkbp9, Zfp775, Pnp,
H3c8, Gpat3, Palb2, Anxa1, Tmem47, Pkd1l2, Oasl2, Ormdl1, Gp2, Fam3b, Fastkd3, C11ORF65, Pstpip2, Tcirg1, Odf4, Per3, Dtd1, Zc4h2, Cd82, Ttyh2, Cyp51, Utf1, Angptl4, Apold1, Gsx1,
Wdfy4, Asb9, Mmp15, Cryba2, Or6s1, Loxl4, Igf2bp1, Vwf, Med8, Tnfsf18, Nop10, Dclre1b, Fibp, Zfp276, Eras, Atp23, Trnt1, Odad1, Auh, Glra1, H1f8, Hapln2, Sfswap, Arl9, Ctrl,
CYP4F8, Fbxo28, Rhbdd2, Trmu, Map3k8, Pde7b, OR51T1, Jund, Ccndbp1, ZNF205, Plod1, Tnfsf13b, Spesp1, Trim31, Gys2, Actbl2, Ceacam19, Nphs1, Lif, Fchsd1, Asb1, Prpsap2, Rbl2, Otop3, Slc7a10,
Nrip2, Rtl3, Mitf, Mei4, Pknox1, Fign, Ints9, FAM127A, Ccl11, Plekhh2, Rpl14, Teddm1a, Rrm2b, Clca2, Ankrd55, Shox2, Slc1a7, Tnfsf14, C6ORF120, Adcyap1, Cep43, Sufu, Dnmt3b, Klrd1, Ddr1,
Flt1, Papln, Srd5a2, Pcbd1, Hydin, Cfd, Rpn2, Slc35e1, Kif17, Fanci, Kcne3, Alx1, Ankfn1, Dhrs13, Gprc6a, Or52h1, SIGLEC8, Or2ag1, Lin7c, Agbl1, Triap1, Scg2, Lingo4, Ckap2l, Ltbp3,
Mapk15, Slc10a5, Trim9, Scrt2, Slc35a3, Rarres2, Nfatc1, Ptgfr, Fam98b, Ddx52, Cdc37l1, Ebp, Or6f1, Pcsk6, ZNF275, Dcst1, Rec8, Ppp4r1, Glp1r, Prc1, Rab3il1, Foxj1, Arhgap36, Ttc16, Grap,
Pdcd1, Klk10, Ppp1r27, Rnf152, Slc5a9, Tesk2, Npepl1, Arhgef40, Nt5c3, Acyp2, Marchf8, Txndc8, Pld5, Nog, Aldh1l1, Idh2, Il6st, Sv2c, Zscan12, Jam2, Zfp560, Rasl11a, Micall2, Troap, Adgre5,
Tmco1, Rab13, Itm2a, Mrps15, Rbbp6, Pik3r4, Ston2, B3galt5, Clec14a, Tsr2, Gnb3, Rassf8, Cma1, C16ORF52, Pank2, Or13g1, Uck2, Rbm27, Lrp2bp, Nipbl, Telo2, Lrrtm2, Sall4, Fzd1, Ufc1
